cataract 44
Mus musculus, Alliance of Genome Resources disease annotations

A cataract that has material basis in homozygous mutation in the LSS gene on chromosome 21q22.

Identifier: DOID:0110267
Synonyms: congenital cataract-44; CTRCT44; total early-onset cataract
Parent terms: is a autosomal recessive disease; is a cataract
Evidence codes: IEA electronic annotation

Associated genes (1):
- Lss (lanosterol synthase): implicated via orthology, IEA based on LSS (Hsa)
